Organism: Homo sapiens
Source: ChEA3 tissue library, osteoblast
Content: genes co-expressed with the factor in samples of this tissue

Co-expressed genes (300):
TMEM129, VGLL4, MAU2, PLXNB2, MEGF8, VPS39, MKRN1, EDA2R, RAB11FIP3, ZNF446, MST1, STAT3, NISCH, SLC35E2B, TBC1D20, PLA2G6, ZFP41, MTHFR, KIAA1614, CBFA2T2, LRP10, KHNYN, D2HGDH, GAA, DNMT3A,
ARSA, OBSL1, ZSWIM8, ZNF862, PKD1, ZER1, GIGYF1, IFT140, MTMR3, EVC, GRAMD4, LDB1, MPZL1, SLC26A11, TTC17, TNRC18, TUBGCP6, BBS1, MKNK2, STK36, RP11-958N24.1, LEMD2, ZFP36L1, CUL9, KIRREL1,
GPT, CNOT12, ABHD16A, CDAN1, SLC2A10, HDAC7, FBXL14, TMEM79, ITPKC, TNS3, BCL6, MIB2, TMEM184C, PPP1R3F, CRAMP1, WDR91, NEK8, SLC27A3, IDUA, PBXIP1, TNFRSF1A, PLEKHH3, ZFTRAF1, TBKBP1, ZBTB22,
EZH1, LAMB2, MBTPS1, TMEM80, PHYKPL, KLHL36, RPL32P3, TMEM115, CROCC, JMJD7-PLA2G4B, NEK9, UBAP1L, MAP3K12, SLC12A7, FBLN5, ERN1, ABCC5, RSRP1, PLXNB1, SYNGAP1, SUSD6, RNF44, RNF149, C4A, STAG3,
AVIL, B3GNT9, PLD3, CBX6, ERMAP, SLC12A9, STAT2, STIM1, DGCR2, P4HTM, UNKL, SPATA18, ADAM17, NUMA1, MAN1A1, LZTS2, SLC7A7, USP20, CICP14, TIGD5, ELMOD3, ABCD4, RP11-106M3.2, SMPDL3A, C1S,
PGAP3, FAM193B, PEX6, NAXD, CNNM3, NIPAL2, AKT2, CRTC1, AP000347.2, IL10RB, PHF21A, FOXO3, TSNARE1, TNS2, CBX7, BBC3, KDM6B, DMWD, KDM4B, TBC1D10C, CALCOCO1, DGKQ, NADK, ARAP1, SLC26A6,
PIGG, RETREG2, FCSK, PKD1P1, SLC9A9, BAZ2A, NPR2, BOC, HECTD4, STAT6, AP5B1, CAPN3, CH17-472G23.4, SBNO2, ABCC10, CLDN15, PROM2, TOB2, CICP16, ANTXR1, PIK3R1, SIX5, SH2B1, AKR1C2, MZF1,
RP11-1212A22.1, TM9SF4, SPG7, LMBR1L, CD81, ZNF746, ZCCHC24, TRAF1, TMEM63A, ANKRD24, PCED1A, PNPLA7, VILL, TMEM185A, ARHGEF25, AGAP3, METTL25B, ZSCAN18, BSDC1, PCMTD2, ZNF608, ZBTB7A, SNX33, ZNF783, LPIN3,
SPIDR, FBXO31, MXRA8, PACS2, TP53INP1, ANGPTL1, ZNF767P, IQCE, RGL1, ENGASE, C1QTNF6, CEL, ANGPTL2, C1RL, GGT7, WDR19, NATD1, RSPO1, MOB3C, GABARAPL1, RECQL5, ARMH1, MST1P2, ARHGEF11, SLC41A3,
CCDC102A, CDIPT, LPAR2, ZBTB40, ZDHHC1, COL27A1, FHIP2B, ORAI3, MXD4, TMEM259, SLC12A4, HR, MRC2, RARA, THRA, SKOR1, TMEM248, ZFYVE1, ULK1, ADAMTS13, TMEM140, USP40, TSC1, PNMA8B, RBM33,
MAVS, PGS1, SSPOP, IRF2BPL, OTUD1, CBLN3, PLIN4, PKD1P6, ANKRD13D, ASAP3, AP1G2, INTS3, ATP13A1, ZNF514, GFOD3P, C1R, PILRA, ZNF316, UST, RANBP10, STX16, TEPSIN, STAT5A, TSC2, MLLT6,
TECPR2, CES4A, KLF15, KRABD3, KIFC2, APBB3, RP11-411B6.6, CCDC40, RBM5, CSF1, MAMDC4, TMEM127, COL16A1, MAN2B1, TRANK1, MTSS2, LRRC14, DTX3, HSD17B1P1, P2RY11, LRP1, PLEKHM2, TMEM198B, NFATC4, PRPF40B

Transcription factor: ZNF517 (zinc finger protein 517)
